Organism: Homo sapiens
Source: Enrichr library Enrichr Users Contributed Lists 2020
Set type: gene lists contributed by users
Resource: https://maayanlab.cloud/Enrichr

Genes (104):
COMMD1, CALB2, YY1, TMEM14B, RBX1, PIGK, TMEM109, ABCC4, SLC35F6, MSRB3, SERPINB4, DNASE2, RAB4A, SPCS3, CNOT2, ACOX1, TMA7B, TPMT, GCSH, MICU2, IGLL1, BET1, KRAS, MRPS21, SLC20A2,
AKT1S1, LAMTOR3, UBFD1, LTN1, IGLL5, YARS2, ARID2, FNDC3A, TMEM14EP, COA6, RNF114, BRCC3, IVNS1ABP, TGOLN2, PRKAR1B, TNFRSF10C, LAMA5, AACS, MRPS23, TMEM14DP, NDUFB5, GRN, MXRA7, SCAMP1, TNFRSF10D,
RINT1, HS1BP3, CLU, PAIP2, MYCBP, LIPA, HELLS, TNFRSF10A, CHTOP, HTATSF1, CD276, KIF18A, GALNT1, ENY2, DNAH9, ANTXR1, PLP2, HINT3, DNAJC3, NCOA7, URI1, DCBLD2, PTGDS, LPCAT4, TMEM14C,
CKS2, SSU72, COX6C, AP1S1, TNFRSF10B, NSUN5P2, ARSA, CCDC134, MTX3, TMA7, DPY30, NUP153, RTTN, TRIM32, SERPINB3, PIN4, PPIL4, AUP1, DSC1, BRAT1, PPP3CA, EIF2B5, NSUN5, TBC1D22B, RUFY1,
GLA, SF3B5, ELP2, CWC15

Set: DU145-DIGE-commonCIAc12CICc12only
